Structure: ear (part 2 of 3)
Species: Mus musculus
Database: Alliance of Genome Resources curated wild-type expression
Identifier: EMAPA:16193
Parent terms: is a sensory organ; part of head; part of auditory system
Child terms with annotated genes: inner ear (2728); outer ear (122); middle ear (951); ear epithelium (449); ear mesenchyme (157); auditory bulla (1)
Aspect: anatomical structure
Further genes annotated only to more specific terms: 1576

Genes expressed here, continued:
- Arf3: (TS22, RNA in situ) PMID:14681479
- Gfpt1: (TS22, RNA in situ) PMID:14681479
- Prdx2: (TS22, RNA in situ) PMID:14681479
- Foxo4 (forkhead box O4): (TS27, RNA in situ) PMID:15618518
- Sox4: (TS27, RNA in situ) PMID:15618518; (TS21, RNA in situ) PMID:15618518
- Ugdh: (TS22, RNA in situ) PMID:14681479
- Ldb1: (TS21, RNA in situ) PMID:15618518; (TS27, RNA in situ) PMID:15618518
- Cited2 (Cbp/p300-interacting transactivator, with Glu/Asp-rich carboxy-terminal domain, 2): (TS22, RNA in situ) PMID:14681479
- Ncam2: (TS22, RNA in situ) PMID:14681479
- Lta4h: (TS22, RNA in situ) PMID:14681479
- Pla2g12a: (TS22, RNA in situ) PMID:14681479
- Chd7 (chromodomain helicase DNA binding protein 7): (TS20, knock-in reporter) PMID:17334657; (TS22, knock-in reporter) PMID:17334657
- Chaf1b: (TS22, RNA in situ) PMID:14681479
- Ddc: (TS22, RNA in situ) PMID:14681479
- Uqcrc2: (TS22, RNA in situ) PMID:14681479
- Gmps: (TS22, RNA in situ) PMID:14681479
- Cdh3: (TS22, RNA in situ) PMID:14681479
- Tle1: (TS22, RNA in situ) PMID:14681479
- Shroom1: (TS22, RNA in situ) PMID:14681479
- Ndufb10: (TS22, RNA in situ) PMID:14681479
- Cbr1: (TS22, RNA in situ) PMID:14681479
- Sema7a: (TS22, RNA in situ) PMID:14681479
- Sik1: (TS22, RNA in situ) PMID:14681479
- Actr10: (TS22, RNA in situ) PMID:14681479
- Rnf4: (TS21, RNA in situ) PMID:15618518
- Plcd3: (TS22, RNA in situ) PMID:14681479
- Meox2: (TS21, RNA in situ) PMID:15618518
- Dll1: (TS22, RNA in situ) PMID:14681479
- Hpgds: (TS22, RNA in situ) PMID:14681479
- Cndp2: (TS22, RNA in situ) PMID:14681479
- Polr2b: (TS22, RNA in situ) PMID:14681479
- Tenm2: (TS22, RNA in situ) PMID:14681479
- L3mbtl1: (TS22, RNA in situ) PMID:14681479
- Smpd1: (TS22, RNA in situ) PMID:14681479
- Ptgds: (TS22, RNA in situ) PMID:14681479
- Vps26b: (TS21, RNA in situ) PMID:15618518
- Cntfr: (TS17, RNA in situ) PMID:26238476
- Zic5: (TS27, RNA in situ) PMID:15618518
- Wt1: (TS22, RNA in situ) PMID:14681479
- Nt5c2: (TS22, RNA in situ) PMID:14681479
- Tbx2: (TS21, RNA in situ) PMID:15618518
- Hlf: (TS22, RNA in situ) PMID:14681479
- Foxi1: (TS22, RNA in situ) PMID:14681479
- Pigf: (TS22, RNA in situ) PMID:14681479
- Pde8b: (TS22, RNA in situ) PMID:14681479
- Tmem176b (transmembrane protein 176B): (TS22, RNA in situ) PMID:14681479
- Cdh6: (TS22, RNA in situ) PMID:14681479
- Efnb3: (TS22, RNA in situ) PMID:14681479
- Lhx1 (LIM homeobox protein 1): (TS22, RNA in situ) PMID:14681479
- Vim: (TS22, RNA in situ) PMID:14681479
- Cbfb (core binding factor beta): (TS22, RNA in situ) PMID:14681479
- Stil: (TS22, RNA in situ) PMID:14681479
- Rspo3 (R-spondin 3): (TS17, RNA in situ) PMID:26238476
- Slc9a9: (TS22, RNA in situ) PMID:14681479
- Gsx1: (TS21, RNA in situ) PMID:15618518; (TS27, RNA in situ) PMID:15618518; 1 more
- Fgd5: (TS21, RNA in situ) PMID:15618518
- Hmox2: (TS22, RNA in situ) PMID:14681479
- Atp6v1h: (TS22, RNA in situ) PMID:14681479
- Ccna2: (TS22, RNA in situ) PMID:14681479
- Hs6st1: (TS22, RNA in situ) PMID:14681479
- Adar: (TS22, RNA in situ) PMID:14681479
- Chst15: (TS22, RNA in situ) PMID:14681479; (TS27, RT-PCR) PMID:22383091
- Mccc1: (TS22, RNA in situ) PMID:14681479
- Synj1: (TS22, RNA in situ) PMID:14681479
- Acly: (TS22, RNA in situ) PMID:14681479
- Gch1: (TS22, RNA in situ) PMID:14681479
- Smpx: (TS22, RNA in situ) PMID:14681479
- Otud6b: (TS20, knock-in reporter) PMID:28343629
- Gpld1: (TS22, RNA in situ) PMID:14681479
- Ndufs2: (TS22, RNA in situ) PMID:14681479
- Slc27a1: (TS22, RNA in situ) PMID:14681479; (TS23, RNA in situ) PMID:21267068
- Rpn1: (TS22, RNA in situ) PMID:14681479
- Ppard: (TS28, knock-in reporter)
- Neo1: (TS22, RNA in situ) PMID:14681479
- Melk: (TS22, RNA in situ) PMID:14681479
- Shh: (TS22, RNA in situ) PMID:14681479
- Mtmr1 (myotubularin related protein 1): (TS22, RNA in situ) PMID:14681479
- Fgfr2: (TS22, RNA in situ) PMID:14681479
- Cdkn1c: (TS19, knock-in reporter) PMID:28196404; (TS17, knock-in reporter) PMID:28196404; 3 more
- Galk2: (TS22, RNA in situ) PMID:14681479
- Ube3b: (TS22, RNA in situ) PMID:14681479
- Aldoc: (TS22, RNA in situ) PMID:14681479
- Tcf7l1: (TS22, RNA in situ) PMID:14681479; (TS21, RNA in situ) PMID:15618518
- Ogdh: (TS22, RNA in situ) PMID:14681479
- Tbx21: (TS21, RNA in situ) PMID:15618518; (TS27, RNA in situ) PMID:15618518
- Acot2: (TS22, RNA in situ) PMID:14681479
- Mtmr6: (TS22, RNA in situ) PMID:14681479
- Atp5pd: (TS22, RNA in situ) PMID:14681479
- Cpa6 (carboxypeptidase A6): (TS22, RNA in situ) PMID:15950771
- Plch2: (TS22, RNA in situ) PMID:14681479
- Ndnf: (TS17, RNA in situ) PMID:26238476
- Lmo2: (TS22, RNA in situ) PMID:14681479
- Etv5: (TS21, RNA in situ) PMID:15618518; (TS27, RNA in situ) PMID:15618518
- Brap: (TS21, RNA in situ) PMID:15618518
- Mupc: (TS22, RNA in situ) PMID:14681479
- Aco1: (TS22, RNA in situ) PMID:14681479
- Prrx2: (TS22, RNA in situ) PMID:14681479
- Rr563: (TS21, RNA in situ) PMID:11874916
- Top2a: (TS22, RNA in situ) PMID:14681479
- Arnt2: (TS23, RNA in situ) PMID:12502753; (TS21, RNA in situ) PMID:15618518
- Brwd1 (bromodomain and WD repeat domain containing 1): (TS22, RNA in situ) PMID:14681479
- Scg2: (TS22, RNA in situ) PMID:14681479
- Ctbp2: (TS20, knock-in reporter) PMID:12101226
- Rnf149: (TS22, RNA in situ) PMID:14681479
- Fgfr4: (TS22, RNA in situ) PMID:14681479
- Bmp7: (TS13, RNA in situ) PMID:10079236
- Cldn17: (TS15, RNA in situ) PMID:12466855
- Rnf187: (TS27, RNA in situ) PMID:15618518
- Gclc: (TS22, RNA in situ) PMID:14681479
- Nrcam: (TS22, RNA in situ) PMID:14681479
- E2f4: (TS22, RNA in situ) PMID:14681479
- Mef2c: (TS22, RNA in situ) PMID:14681479
- Stmn4: (TS22, RNA in situ) PMID:14681479
- Clock: (TS22, RNA in situ) PMID:14681479
- Wif1: (TS22, RNA in situ) PMID:14681479
- Ano1: (TS22, RNA in situ) PMID:14681479
- Tmeff1: (TS22, RNA in situ) PMID:14681479
- Fam181b: (TS17, RNA in situ) PMID:26238476
- Lhx9: (TS22, RNA in situ) PMID:14681479
- Dip2a (disco interacting protein 2 homolog A): (TS22, RNA in situ) PMID:14681479
- Pcdhg: (TS22, RNA in situ) PMID:14681479
- Anpep: (TS22, RNA in situ) PMID:14681479
- Ndel1 (nudE neurodevelopment protein 1 like 1): (TS22, RNA in situ) PMID:14681479
- Hecw1: (TS22, RNA in situ) PMID:14681479
- Ppef1: (TS25, RNA in situ) PMID:9817915; (TS17, RNA in situ) PMID:9817915; 1 more
- Aass: (TS22, RNA in situ) PMID:14681479
- Gjb2: (TS22, RNA in situ) PMID:14681479
- Ccnd2: (TS22, RNA in situ) PMID:14681479
- Slc13a1: (TS22, RNA in situ) PMID:14681479
- Cops2: (TS22, RNA in situ) PMID:14681479
- Mgat5 (mannoside acetylglucosaminyltransferase 5): (TS22, RNA in situ) PMID:14681479
- Cited4: (TS27, RNA in situ) PMID:15618518; (TS21, RNA in situ) PMID:15618518; 1 more
- Wnt9b: (TS22, RNA in situ) PMID:14681479
- Ip6k2: (TS22, RNA in situ) PMID:14681479
- Vldlr: (TS22, RNA in situ) PMID:14681479
- Neurod1: (TS27, RNA in situ) PMID:15618518; (TS22, RNA in situ) PMID:14681479
- Entpd3: (TS22, RNA in situ) PMID:14681479
- Kif15: (TS22, RNA in situ) PMID:14681479
- Gfap: (TS22, RNA in situ) PMID:14681479
- Pde4dip: (TS22, RNA in situ) PMID:14681479
- Elf4: (TS22, RNA in situ) PMID:14681479
- Asb4: (TS22, RNA in situ) PMID:14681479
- Hsd17b10: (TS22, RNA in situ) PMID:14681479
- Nek7: (TS22, RNA in situ) PMID:14681479
- Pou3f3: (TS22, RNA in situ) PMID:14681479; (TS27, RNA in situ) PMID:15618518; 1 more
- Pde1a (phosphodiesterase 1A, calmodulin-dependent): (TS22, RNA in situ) PMID:14681479
- E2f6: (TS22, RNA in situ) PMID:14681479
- Ndufs5: (TS22, RNA in situ) PMID:14681479
- Sap18: (TS21, RNA in situ) PMID:15618518; (TS27, RNA in situ) PMID:15618518
- Ggt7: (TS22, RNA in situ) PMID:14681479
- Sostdc1: (TS22, knock-in reporter) PMID:23994639
- Cnr1: (TS22, RNA in situ) PMID:14681479
- Sst: (TS22, RNA in situ) PMID:14681479
- Tacc2: (TS21, RNA in situ) PMID:15618518
- Ddx5: (TS22, RNA in situ) PMID:14681479
- Esr2: (TS21, RNA in situ) PMID:15618518
- Impdh2: (TS22, RNA in situ) PMID:14681479
- Fasn (fatty acid synthase): (TS22, RNA in situ) PMID:14681479
- Cyp26a1: (TS22, RNA in situ) PMID:14681479
- B3galt2: (TS28, knock-in reporter)
- Gmppb: (TS22, RNA in situ) PMID:14681479
- Adk: (TS22, RNA in situ) PMID:14681479
- Itga4: (TS22, RNA in situ) PMID:14681479
- Acaa2: (TS22, RNA in situ) PMID:14681479
- Pnck: (TS22, RNA in situ) PMID:14681479
- Opcml: (TS21, RNA in situ) PMID:39349721
- Atoh1: (TS26, RT-PCR) PMID:15254021; (TS24, RT-PCR) PMID:15254021; 1 more
- Mlxip: (TS21, RNA in situ) PMID:15618518
- Epha4: (TS22, RNA in situ) PMID:14681479
- Ing3: (TS21, RNA in situ) PMID:15618518
- B3gat3: (TS22, RNA in situ) PMID:14681479
- Spcs1: (TS22, RNA in situ) PMID:14681479
- Notch1 (notch 1): (TS24, RNA in situ) PMID:1764995
- Prc1: (TS22, RNA in situ) PMID:14681479
- Setd5 (SET domain containing 5): (TS22, RNA in situ) PMID:14681479
- Lix1: (TS22, RNA in situ) PMID:14681479
- Hmgb1 (high mobility group box 1): (TS21, RNA in situ) PMID:15618518; (TS27, RNA in situ) PMID:15618518
- Paxbp1: (TS22, RNA in situ) PMID:14681479
- Pecam1: (TS23, immunohistochemistry) PMID:28263185
- Pi4k2a: (TS22, RNA in situ) PMID:14681479
- Calb1: (TS22, RNA in situ) PMID:14681479
- Ldhc: (TS22, RNA in situ) PMID:14681479
- Tgif2: (TS22, RNA in situ) PMID:14681479
- Pcyt1a (phosphate cytidylyltransferase 1, choline, alpha isoform): (TS22, RNA in situ) PMID:14681479
- Cnot1: (TS22, RNA in situ) PMID:14681479
- Runx1: (TS27, RNA in situ) PMID:15618518; (TS21, RNA in situ) PMID:15618518
- Ca11: (TS22, RNA in situ) PMID:14681479
- Gapdh: (TS22, RNA in situ) PMID:14681479
- Kifc5b: (TS22, RNA in situ) PMID:14681479
- Dgka: (TS22, RNA in situ) PMID:14681479; (TS23, RNA in situ) PMID:21267068
- Gata2: (TS19, knock-in reporter) PMID:16461905; (TS22, RNA in situ) PMID:14681479; 3 more
- Smarcd3: (TS21, RNA in situ) PMID:15618518
- Pln: (TS22, RNA in situ) PMID:14681479
- Atp5f1c: (TS22, RNA in situ) PMID:14681479
- Pbx3: (TS21, RNA in situ) PMID:15618518
- Gstm2: (TS22, RNA in situ) PMID:14681479
- Tacr3: (TS22, RNA in situ) PMID:14681479
- Mthfd1l: (TS22, RNA in situ) PMID:14681479
- Gpx3: (TS22, RNA in situ) PMID:14681479
- Slc9a1: (TS22, RNA in situ) PMID:14681479
- Mapk8ip2: (TS22, RNA in situ) PMID:14681479
- Asf1b: (TS27, RNA in situ) PMID:15618518
- Grik1: (TS22, RNA in situ) PMID:14681479
- Dapk1: (TS15, RNA in situ) PMID:16061358
- Atp1a2: (TS22, RNA in situ) PMID:14681479
- Gadd45g: (TS22, RNA in situ) PMID:14681479
- Fyn: (TS22, RNA in situ) PMID:14681479
- Gucy2f: (TS22, RNA in situ) PMID:14681479
- Emx1 (empty spiracles homeobox 1): (TS27, RNA in situ) PMID:15618518; (TS21, RNA in situ) PMID:15618518
- Sox10: (TS27, RNA in situ) PMID:15618518
- Crls1: (TS22, RNA in situ) PMID:14681479
- Pcdh9: (TS22, RNA in situ) PMID:14681479
- Sox11: (TS22, RNA in situ) PMID:14681479
- Suox: (TS22, RNA in situ) PMID:14681479
- Ldhb: (TS22, RNA in situ) PMID:14681479
- Gpx6: (TS22, RNA in situ) PMID:14681479
- Anxa11 (annexin A11): (TS22, RNA in situ) PMID:14681479
- Pofut2: (TS22, RNA in situ) PMID:14681479
- Pax2: (TS21, RNA in situ) PMID:15618518; (TS27, RNA in situ) PMID:15618518
- Wnt9a: (TS22, RNA in situ) PMID:14681479
- Plxnb1: (TS22, RNA in situ) PMID:14681479
- Eif5: (TS21, RNA in situ) PMID:15618518
- Foxf2: (TS22, RNA in situ) PMID:14681479
- Prickle3: (TS27, RNA in situ) PMID:15618518
- Tle2: (TS22, RNA in situ) PMID:14681479
- Svop: (TS22, RNA in situ) PMID:14681479
- Aurkaip1: (TS22, RNA in situ) PMID:14681479
- Cyp7b1: (TS22, RNA in situ) PMID:14681479
- Nkx2-9 (NK2 homeobox 9): (TS21, RNA in situ) PMID:15618518
- Nudt21: (TS22, RNA in situ) PMID:14681479
- Aldoa (aldolase A, fructose-bisphosphate): (TS22, RNA in situ) PMID:14681479
- Gucy1a1: (TS22, RNA in situ) PMID:14681479
- Foxg1 (forkhead box G1): (TS27, RNA in situ) PMID:15618518; (TS21, RNA in situ) PMID:15618518; 1 more
- Pde6d: (TS22, RNA in situ) PMID:14681479
- Gpx8: (TS22, RNA in situ) PMID:14681479
- Wnt8a: (TS22, RNA in situ) PMID:14681479
- Gria1: (TS22, RNA in situ) PMID:14681479
- Syt10: (TS22, RNA in situ) PMID:14681479
- Foxp2: (TS21, RNA in situ) PMID:15618518; (TS23, RNA in situ) PMID:21267068
- Abcf2: (TS22, RNA in situ) PMID:14681479
- Col6a1: (TS22, RNA in situ) PMID:14681479; (TS15, RNA in situ) PMID:12466855
- Impa1: (TS22, RNA in situ) PMID:14681479
- Stk25: (TS22, RNA in situ) PMID:14681479
- Hoxc8: (TS21, RNA in situ) PMID:15618518
- Ntmt2: (TS21, RNA in situ) PMID:39349721
- Id2: (TS21, RNA in situ) PMID:15618518; (TS27, RNA in situ) PMID:15618518
- Ttc3: (TS22, RNA in situ) PMID:14681479
- Acad9 (acyl-Coenzyme A dehydrogenase family, member 9): (TS22, RNA in situ) PMID:14681479
- Agps: (TS22, RNA in situ) PMID:14681479
- Extl3: (TS22, RNA in situ) PMID:14681479
- Nampt: (TS22, RNA in situ) PMID:14681479
- Idh3a: (TS22, RNA in situ) PMID:14681479
- Gucy1b1 (guanylate cyclase 1, soluble, beta 1): (TS22, RNA in situ) PMID:14681479
- Rtn2: (TS22, RNA in situ) PMID:14681479
- Srpk1: (TS22, RNA in situ) PMID:14681479
- Nr1h4: (TS21, RNA in situ) PMID:15618518; (TS27, RNA in situ) PMID:15618518
- Dbx2: (TS21, RNA in situ) PMID:15618518
- Smarce1 (SWI/SNF related BAF chromatin remodeling complex subunit E1): (TS21, RNA in situ) PMID:15618518; (TS27, RNA in situ) PMID:15618518
- Macf1: (TS27, RNA in situ) PMID:15618518; (TS21, RNA in situ) PMID:15618518
- Adcy5: (TS22, RNA in situ) PMID:14681479
- Akr1a1: (TS22, RNA in situ) PMID:14681479
- Olig1: (TS21, RNA in situ) PMID:15618518
- Icmt: (TS22, RNA in situ) PMID:14681479
- Ctnna1: (TS22, RNA in situ) PMID:14681479
- Ndrg4: (TS21, RNA in situ) PMID:15618518
- Ppox: (TS22, RNA in situ) PMID:14681479
- Ctnnb1: (TS22, RNA in situ) PMID:14681479
- Arhgap11a: (TS22, RNA in situ) PMID:14681479
- Bnip3l: (TS22, RNA in situ) PMID:14681479
- Hmgb3: (TS21, RNA in situ) PMID:15618518
- Gldc: (TS22, RNA in situ) PMID:14681479
- Nkx2-4: (TS22, RNA in situ) PMID:14681479
- Igfbp7 (insulin-like growth factor binding protein 7): (TS17, RNA in situ) PMID:26238476
- Pax6: (TS27, RNA in situ) PMID:15618518; (TS21, RNA in situ) PMID:15618518
- Dbt: (TS22, RNA in situ) PMID:14681479
- Phc1: (TS22, RNA in situ) PMID:14681479; (TS21, RNA in situ) PMID:15618518
- Smpd2: (TS22, RNA in situ) PMID:14681479
- Atp6v1g1: (TS22, RNA in situ) PMID:14681479
- Mrps17: (TS21, RNA in situ) PMID:15618518
- Atp6ap1: (TS22, RNA in situ) PMID:14681479
- Nme1: (TS22, RNA in situ) PMID:14681479
- Barhl1: (TS27, RNA in situ) PMID:15618518
- Rfx3: (TS27, RNA in situ) PMID:15618518
- Shox2: (TS21, RNA in situ) PMID:15618518
- Mtap: (TS22, RNA in situ) PMID:14681479
- Slc5a3: (TS22, RNA in situ) PMID:14681479
- Ass1: (TS22, RNA in situ) PMID:14681479
- Fgf18: (TS22, RNA in situ) PMID:14681479
- Tmem254 (transmembrane protein 254): (TS23, RNA in situ) PMID:21267068
- Sox21: (TS27, RNA in situ) PMID:15618518; (TS21, RNA in situ) PMID:15618518
- Pigs: (TS22, RNA in situ) PMID:14681479
- Ncor1: (TS22, RNA in situ) PMID:14681479
- Pbk: (TS22, RNA in situ) PMID:14681479
- Abl1: (TS22, RNA in situ) PMID:14681479
- Ache: (TS22, RNA in situ) PMID:14681479
- Prkaca (protein kinase, cAMP dependent, catalytic, alpha): (TS22, RNA in situ) PMID:14681479
- Foxa1: (TS21, RNA in situ) PMID:15618518; (TS22, RNA in situ) PMID:14681479
- Rfx7 (regulatory factor X, 7): (TS22, RNA in situ) PMID:14681479
- Bub3: (TS27, RT-PCR) PMID:22383091
- Cpt1c: (TS22, RNA in situ) PMID:14681479
- Zfhx3: (TS27, RNA in situ) PMID:15618518; (TS21, RNA in situ) PMID:15618518
- Otx1 (orthodenticle homeobox 1): (TS22, RNA in situ) PMID:14681479
- Art1: (TS22, RNA in situ) PMID:14681479
- Cdh4 (cadherin 4): (TS22, RNA in situ) PMID:14681479
- Cfap410: (TS22, RNA in situ) PMID:14681479
- Mis18a (MIS18 kinetochore protein A): (TS22, RNA in situ) PMID:14681479
- Foxm1: (TS22, RNA in situ) PMID:14681479
- Tnrc6a: (TS22, RNA in situ) PMID:14681479
- Cdk14: (TS22, RNA in situ) PMID:14681479
- Ces2g: (TS22, RNA in situ) PMID:14681479
- Ocln: (TS22, RNA in situ) PMID:14681479
- Mif: (TS19, RNA in situ) PMID:10473131; (TS22, RNA in situ) PMID:14681479
- Cdk1: (TS22, RNA in situ) PMID:14681479
- Tead3: (TS21, RNA in situ) PMID:15618518
- Mcm7: (TS22, RNA in situ) PMID:14681479
- Six3: (TS21, RNA in situ) PMID:15618518; (TS27, RNA in situ) PMID:15618518
- Asl: (TS22, RNA in situ) PMID:14681479
- Rtn4: (TS21, RNA in situ) PMID:15618518
- Lipg: (TS22, RNA in situ) PMID:14681479
- Tgfb2: (TS17, RNA in situ) PMID:1373953
- Glrb: (TS22, RNA in situ) PMID:14681479
- Pank1: (TS22, RNA in situ) PMID:14681479
- Sucla2: (TS22, RNA in situ) PMID:14681479
- Xpo1 (exportin 1): (TS22, RNA in situ) PMID:14681479
- Aldh3a2: (TS22, RNA in situ) PMID:14681479
- Lhx6: (TS22, RNA in situ) PMID:14681479; (TS21, RNA in situ) PMID:15618518
- Ugt1a6b (UDP glucuronosyltransferase 1 family, polypeptide A6B): (TS22, RNA in situ) PMID:14681479
- Parva (parvin, alpha): (TS22, RNA in situ) PMID:14681479
- Kcne1: (TS22, RNA in situ) PMID:14681479
- Slfn3: (TS22, RNA in situ) PMID:14681479
- Psap: (TS22, RNA in situ) PMID:14681479
- Ext1: (TS22, RNA in situ) PMID:14681479
- Onecut3: (TS22, RNA in situ) PMID:14681479
- Myog: (TS27, RNA in situ) PMID:15618518
- Nfatc4: (TS21, RNA in situ) PMID:15618518
- Wnt7b: (TS22, RNA in situ) PMID:14681479
- Atp6v1d: (TS22, RNA in situ) PMID:14681479
- Ntmt1: (TS21, RNA in situ) PMID:39349721
- Ctnna2: (TS22, RNA in situ) PMID:14681479
- Brd2: (TS21, RNA in situ) PMID:15618518
- Txnip: (TS22, RNA in situ) PMID:14681479
- Camk2g: (TS22, RNA in situ) PMID:14681479
- Bmal1: (TS27, RNA in situ) PMID:15618518
- Tyms: (TS22, RNA in situ) PMID:14681479; (TS20, knock-in reporter) PMID:24194600
- Kpna2: (TS22, RNA in situ) PMID:14681479
- Ascl2: (TS22, RNA in situ) PMID:14681479
- Fam114a2: (TS22, RNA in situ) PMID:14681479
- Hsd17b7: (TS15, RNA in situ) PMID:18669642
- Thra: (TS22, RNA in situ) PMID:14681479
- Slc26a2: (TS22, RNA in situ) PMID:14681479
- Osr1: (TS17, RNA in situ) PMID:26238476
- Mansc1: (TS22, RNA in situ) PMID:14681479
- mt-Co3: (TS22, RNA in situ) PMID:14681479
- Aco2: (TS22, RNA in situ) PMID:14681479
- Calb2: (TS22, RNA in situ) PMID:14681479
- Erap1: (TS28, knock-in reporter)
- Dab1: (TS22, RNA in situ) PMID:14681479
- Tbx10: (TS20, RNA in situ) PMID:9545502
- Dgkg: (TS22, RNA in situ) PMID:14681479
- Chd2: (TS22, RNA in situ) PMID:14681479
- Pdk3 (pyruvate dehydrogenase kinase, isoenzyme 3): (TS22, RNA in situ) PMID:14681479
- Rara (retinoic acid receptor, alpha): (TS22, RNA in situ) PMID:14681479; (TS21, RNA in situ) PMID:15618518
- Bub1b: (TS23, RNA in situ) PMID:21267068; (TS22, RNA in situ) PMID:14681479
- Bcat2: (TS22, RNA in situ) PMID:14681479
- Ndufs4: (TS22, RNA in situ) PMID:14681479
- Esd: (TS22, RNA in situ) PMID:14681479
- Nr1i2: (TS21, RNA in situ) PMID:15618518
- B3gat2: (TS22, RNA in situ) PMID:14681479
- Lig1: (TS22, RNA in situ) PMID:14681479
- Eno2: (TS22, RNA in situ) PMID:14681479
- Has2: (TS22, RNA in situ) PMID:14681479
- Pnrc1: (TS22, RNA in situ) PMID:14681479
- Slc6a1: (TS22, RNA in situ) PMID:14681479
- Rsph1: (TS22, RNA in situ) PMID:14681479
- Slit2: (TS19, RNA in situ) PMID:10433822; (TS22, RNA in situ) PMID:14681479
- Map2k6: (TS22, RNA in situ) PMID:14681479
- Fabp3: (TS22, RNA in situ) PMID:14681479
- Pld3: (TS22, RNA in situ) PMID:14681479
- Smc1a: (TS22, RNA in situ) PMID:14681479
- Mecp2: (TS22, RNA in situ) PMID:14681479
- Cox6c: (TS22, RNA in situ) PMID:14681479
- Mapk1: (TS22, RNA in situ) PMID:14681479; (TS15, immunohistochemistry) PMID:12925581; 1 more
- Gstp1: (TS22, RNA in situ) PMID:14681479
- Clstn2: (TS17, RNA in situ) PMID:26238476
- Man1a: (TS22, RNA in situ) PMID:14681479
- Inppl1: (TS22, RNA in situ) PMID:14681479
- Cbx5: (TS22, RNA in situ) PMID:14681479
- Lasp1: (TS21, RNA in situ) PMID:15618518
- Ext2: (TS22, RNA in situ) PMID:14681479
- Ror1: (TS22, RNA in situ) PMID:14681479
- Aldh1a2: (TS17, RNA in situ) PMID:26238476; (TS22, RNA in situ) PMID:14681479
- Ppp1r2: (TS17, RNA in situ) PMID:26238476
- Cpxm1: (TS22, RNA in situ) PMID:14681479
- Lmo1: (TS22, RNA in situ) PMID:14681479
- Klf12: (TS21, RNA in situ) PMID:15618518
- Col4a1: (TS22, RNA in situ) PMID:14681479
- Fzd2: (TS22, RNA in situ) PMID:14681479
- Il34: (TS28, RT-PCR) PMID:20504948
- Aldh2: (TS22, RNA in situ) PMID:14681479
- Septin5: (TS20, knock-in reporter) PMID:24194600; (TS22, RNA in situ) PMID:14681479
- Lalba: (TS22, RNA in situ) PMID:14681479
- Ippk (inositol 1,3,4,5,6-pentakisphosphate 2-kinase): (TS22, RNA in situ) PMID:14681479
- Aff3: (TS22, RNA in situ) PMID:14681479
- Lef1: (TS21, RNA in situ) PMID:15618518; (TS27, RNA in situ) PMID:15618518; 1 more
- Glis1: (TS21, RNA in situ) PMID:15618518
- Acad8: (TS22, RNA in situ) PMID:14681479
- Nars1: (TS22, RNA in situ) PMID:14681479
- Sema5a: (TS22, RNA in situ) PMID:14681479
- Calm3: (TS22, RNA in situ) PMID:14681479
- Ndufs3: (TS22, RNA in situ) PMID:14681479
- Zfp516: (TS22, RNA in situ) PMID:14681479
- Hoxa11: (TS21, RNA in situ) PMID:15618518
- Gbx2: (TS21, RNA in situ) PMID:15618518; (TS27, RNA in situ) PMID:15618518
- Pigv: (TS22, RNA in situ) PMID:14681479
- Gpam: (TS22, RNA in situ) PMID:14681479
- Ca12: (TS22, RNA in situ) PMID:14681479
- Arid5a: (TS22, RNA in situ) PMID:14681479
- Gpsm2: (TS27, RT-PCR) PMID:20602914; (TS28, RT-PCR) PMID:20602914; 1 more
- Pde9a (phosphodiesterase 9A): (TS22, RNA in situ) PMID:14681479
- Syt2: (TS22, RNA in situ) PMID:14681479
- Pla2g4a: (TS22, RNA in situ) PMID:14681479
- Jag1: (TS15, RNA in situ) PMID:16061358
- Fbxo41: (TS17, RNA in situ) PMID:26238476
- Pfkl: (TS22, RNA in situ) PMID:14681479
- Grin1: (TS22, RNA in situ) PMID:14681479
- Zic3 (zinc finger protein of the cerebellum 3): (TS21, RNA in situ) PMID:15618518
- Sv2c: (TS22, RNA in situ) PMID:14681479
- Ndufs1: (TS22, RNA in situ) PMID:14681479
- Sptlc2: (TS22, RNA in situ) PMID:14681479
- Pgap2 (post-GPI attachment to proteins 2): (TS24, knock-in reporter) PMID:31232685
- Bambi: (TS22, RNA in situ) PMID:14681479; (TS17, RNA in situ) PMID:11165491
- Aff2: (TS17, RNA in situ) PMID:9467002
- Mthfr: (TS22, RNA in situ) PMID:14681479
- Urod: (TS22, RNA in situ) PMID:14681479
- Pcdha: (TS22, RNA in situ) PMID:14681479
- Cdh11: (TS22, RNA in situ) PMID:14681479
- Foxd1: (TS22, RNA in situ) PMID:14681479
- Ahcyl1: (TS22, RNA in situ) PMID:14681479
- Spi1: (TS22, RNA in situ) PMID:14681479
- Traf4: (TS22, RNA in situ) PMID:14681479
- E2f3: (TS22, RNA in situ) PMID:14681479
- Pou4f3: (TS26, RT-PCR) PMID:15254021; (TS24, RT-PCR) PMID:15254021
- Ncoa6: (TS22, RNA in situ) PMID:14681479
- Dnmt1: (TS22, RNA in situ) PMID:14681479
- Pvalb (parvalbumin): (TS22, RNA in situ) PMID:14681479
- Amd1: (TS22, RNA in situ) PMID:14681479
- Mapk6: (TS22, RNA in situ) PMID:14681479
- Cox7b: (TS22, RNA in situ) PMID:14681479
- Smarcc1: (TS21, RNA in situ) PMID:15618518
- Csf1r (colony stimulating factor 1 receptor): (TS28, RT-PCR) PMID:20504948
- Hes3: (TS21, RNA in situ) PMID:15618518; (TS22, RNA in situ) PMID:14681479
- B3galnt1: (TS22, RNA in situ) PMID:14681479
- Mthfsl (5, 10-methenyltetrahydrofolate synthetase-like): (TS22, RNA in situ) PMID:14681479
- Calml4: (TS17, RNA in situ) PMID:26238476
- Vdr: (TS22, RNA in situ) PMID:14681479
- Abtb2 (ankyrin repeat and BTB domain containing 2): (TS21, RNA in situ) PMID:15618518
- Maoa: (TS22, RNA in situ) PMID:14681479
- Trim28: (TS27, RNA in situ) PMID:15618518
- Tlx1: (TS22, RNA in situ) PMID:14681479
- Zyx: (TS21, RNA in situ) PMID:15618518
- Tsc22d3: (TS21, RNA in situ) PMID:15618518
- Dkk4: (TS22, RNA in situ) PMID:14681479
- Maml3: (TS17, RNA in situ) PMID:26238476
- Fgf1: (TS22, RNA in situ) PMID:14681479; (TS22, RNA in situ) PMID:16123981
- Cdca7: (TS22, RNA in situ) PMID:14681479
- Plppr1: (TS17, RNA in situ) PMID:26238476
- Prkag2: (TS22, RNA in situ) PMID:14681479
- Npepps: (TS22, RNA in situ) PMID:14681479
- Gart: (TS22, RNA in situ) PMID:14681479
- Btf3l4: (TS22, RNA in situ) PMID:14681479
- Adcy9: (TS22, RNA in situ) PMID:14681479
- Scaf4: (TS22, RNA in situ) PMID:14681479
- Aldh4a1: (TS22, RNA in situ) PMID:14681479
- Pip4k2b: (TS22, RNA in situ) PMID:14681479
- Ywhah: (TS22, RNA in situ) PMID:14681479
- Isl1: (TS27, RNA in situ) PMID:15618518; (TS22, RNA in situ) PMID:14681479; 1 more
- Foxj2: (TS22, RNA in situ) PMID:14681479
- Cd38: (TS22, RNA in situ) PMID:14681479
- Hoxd8: (TS21, RNA in situ) PMID:15618518
- Twist1: (TS21, RNA in situ) PMID:15618518; (TS20, RNA in situ) PMID:8573722
- Cttn: (TS21, RNA in situ) PMID:15618518
- Cyp2b19: (TS22, RNA in situ) PMID:14681479
- Dgkz: (TS22, RNA in situ) PMID:14681479
- Ndufb8: (TS22, RNA in situ) PMID:14681479
- Slc45a3: (TS22, RNA in situ) PMID:14681479
- Pla2g2f: (TS22, RNA in situ) PMID:14681479
- Mid1: (TS27, RNA in situ) PMID:15618518
- Polr2a: (TS22, RNA in situ) PMID:14681479
- Nutf2: (TS23, RNA in situ) PMID:21267068
- Tcf4: (TS22, RNA in situ) PMID:14681479
- Bdp1: (TS22, RNA in situ) PMID:14681479
- Mybbp1a: (TS22, RNA in situ) PMID:14681479
- Twf2: (TS22, RNA in situ) PMID:14681479
- Mettl6 (methyltransferase 6, methylcytidine): (TS22, RNA in situ) PMID:14681479
- Lmx1a: (TS22, RNA in situ) PMID:14681479; (TS21, RNA in situ) PMID:15618518
- Tmpo: (TS22, RNA in situ) PMID:14681479
- Fgf14: (TS22, RNA in situ) PMID:14681479
- Lyve1: (TS23, immunohistochemistry) PMID:28263185; (TS28, immunohistochemistry) PMID:20439428
- Dlst: (TS22, RNA in situ) PMID:14681479
- Pdgfra: (TS22, RNA in situ) PMID:14681479
- Ap2b1: (TS22, RNA in situ) PMID:14681479
- Btg3: (TS22, RNA in situ) PMID:14681479
- Mogs: (TS22, RNA in situ) PMID:14681479
- Rnf34 (ring finger protein 34): (TS21, RNA in situ) PMID:15618518
- Ncf1: (TS22, RNA in situ) PMID:14681479
- Chrd: (TS22, RNA in situ) PMID:14681479
- Isl2: (TS21, RNA in situ) PMID:15618518; (TS27, RNA in situ) PMID:15618518
- Carns1: (TS22, RNA in situ) PMID:14681479
- Pgam2: (TS22, RNA in situ) PMID:14681479
- Map2k3: (TS22, RNA in situ) PMID:14681479
- Dlx2: (TS22, RNA in situ) PMID:14681479
- Chst11: (TS22, RNA in situ) PMID:14681479
- Acsl6: (TS22, RNA in situ) PMID:14681479
- Lypd6: (TS17, RNA in situ) PMID:26238476
- Atp6v1a: (TS22, RNA in situ) PMID:14681479
- Plod3 (procollagen-lysine, 2-oxoglutarate 5-dioxygenase 3): (TS22, RNA in situ) PMID:14681479
- Arhgef9: (TS22, RNA in situ) PMID:11168555
- Dct: (TS22, RNA in situ) PMID:14681479
- Satb1: (TS22, RNA in situ) PMID:14681479; (TS21, RNA in situ) PMID:15618518
- Trit1: (TS22, RNA in situ) PMID:14681479
- Mtcl3: (TS22, RNA in situ) PMID:14681479
- Ulk2: (TS22, RNA in situ) PMID:14681479
- Prkca: (TS22, RNA in situ) PMID:14681479
- Sema3d: (TS23, RNA in situ) PMID:21267068
- Spp1: (TS24, RNA in situ) PMID:3339096; (TS25, RNA in situ) PMID:3339096
- Nrip1: (TS22, RNA in situ) PMID:14681479
- Fzd3: (TS22, RNA in situ) PMID:14681479
- Trpm2: (TS22, RNA in situ) PMID:14681479
- Dusp10: (TS22, RNA in situ) PMID:14681479
- Rcan1: (TS22, RNA in situ) PMID:14681479
- Mylip: (TS22, RNA in situ) PMID:14681479
- Myb: (TS22, RNA in situ) PMID:14681479
- Gpx1: (TS22, RNA in situ) PMID:14681479
- Tff3: (TS22, RNA in situ) PMID:14681479
